# autosomal dominant distal hereditary motor neuronopathy 10

Organism: Rattus norvegicus
Source: Alliance of Genome Resources disease annotations
Evidence codes: IEA electronic annotation

An autosomal dominant distal hereditary motor neuronopathy that is characterized clinically by length-dependent motor neuropathy primarily affecting the lower limbs and that has material basis in heterozygous mutation in the EMILIN1 gene on chromosome 2p23.

Associated genes (1):
- Emilin1 (elastin microfibril interfacer 1): implicated via orthology, IEA based on EMILIN1 (Hsa)

Identifier: DOID:0081399
Synonyms: DHMN10; Distal Hereditary Motor Neuronopathy Type 10; distal hereditary motor neuronopathy type X; distal hereditary motor neuropathy 10; distal hereditary motor neuropathy type X; EMILIN-1-RELATED DISEASE
Parent terms: is a autosomal dominant distal hereditary motor neuronopathy
